Abciximab
Homo sapiens, Harmonizome dataset DrugBank Drug Targets

Link: http://www.drugbank.ca/drugs/DB00054
Set type: drug
Association: protein-drug associations by manual literature curation
Measurement: association by literature curation

Genes (14):
VTN FCGR2B C1S FCGR3B C1QA C1R C1QC FCGR2A FCGR3A C1QB ITGA2B FCGR2C FCGR1A ITGB3
